# ABprpaaap

Organism: Caenorhabditis elegans
Source: WormBase anatomy annotations

embryonic cell

Genes expressed here (6):
- hlh-2 (Helix-loop-helix protein hlh-2): WBPaper00002826
- elt-6 (Transcription factor elt-6): WBPaper00040986; WBPaper00004833
- ten-1 (EGF-like domain-containing protein;Teneurin-1;Tox-GHH domain-containing protein): WBPaper00025239
- hcp-3 (Histone H3-like centromeric protein hcp-3): uncertain, WBPaper00005281
- pes-1 (Forkhead box protein pes-1): WBPaper00001926
- egl-18 (Putative transcription factor egl-18): WBPaper00004833

Genes expressed here: WBPaper00040986 (27):
- attf-4 (AT hook-containing protein attf-4)
- C25D7.10 (TPT domain-containing protein)
- cdc-5L (Cell division cycle 5-like protein)
- ceh-21 (Homeobox protein ceh-21)
- ceh-36 (Homeobox protein ceh-36)
- ceh-41 (Homeobox domain-containing protein)
- cnd-1 (Neurogenic differentiation factor 1)
- dhhc-10 (Palmitoyltransferase)
- die-1 (C2H2-type domain-containing protein)
- eef-1A.1 (Elongation factor 1-alpha)
- egl-27 (Egg-laying defective protein 27;GATA-type domain-containing protein)
- F21D5.9 (C2H2-type domain-containing protein)
- glp-1 (glp-1/Notch intracellular domain)
- hlh-3 (Helix-loop-helix protein 3)
- lin-26 (Transcription factor lin-26)
- madf-10 (MADF domain-containing protein)
- moe-3 (CCCH-type zinc finger protein moe-3)
- myrf-2 (Myelin regulatory factor homolog 2, N-terminal)
- nfyb-1 (Nuclear transcription factor Y subunit nfyb-1)
- pbrm-1 (Bromo domain-containing protein;HMG box domain-containing protein)
- pha-4 (Defective pharyngeal development protein 4)
- R144.3 (C2H2-type domain-containing protein)
- sdz-38 (C2H2-type domain-containing protein)
- sma-9 (Transcription factor sma-9)
- sup-37 (C2H2-type domain-containing protein)
- swsn-7 (ARID domain-containing protein;SWI/SNF chromatin remodeling complex subunit swsn-7)
- zip-8 (bZIP transcription factor 8)

Identifier: WBbt:0006490
Parent terms: is a embryonic cell
